# ZNF662 (zinc finger protein 662)

Organism: Homo sapiens
Source: ChEA3 tissue library, lung
Content: genes co-expressed with the factor in samples of this tissue

Co-expressed genes (300):
SYT15, ABCA8, STARD9, ZNF83, PGR, DIPK2B, ARMCX4, KLF8, TBX4, ABCA6, TTLL3, GSTM2, XAF1, ROBO2, NPHP3, CASP10, NKD1, KCNJ15, NOTCH4, RBM6, RBMS3, ACACB, ECHDC2, ZNF224, FAM13C,
ABCA10, ASPA, ZNF37BP, PREX2, ADH1B, ARHGAP28, GOLGA8N, WSB1, NHSL1, PRDM6, PEAK1, KCNC4, DAPK2, GTF2IRD2B, RUNX1T1, DMD, AGO3, SLIT2, N4BP2L2, PXMP4, SCN7A, NAIP, COL6A6, ABCA9, SHROOM4,
BMP5, VSTM4, PCDH17, CD34, PLEKHH2, ARHGAP44, ARGLU1, CYYR1, GPALPP1, ARHGEF26, PLAGL1, ZDHHC15, TCF4, ZEB2, ARHGEF15, FGD5, RXFP1, EMP2, GRIA1, ERG, ZNF426, ZNF423, SCAI, ZMAT1, CACNB4,
COLEC12, ZMYM6, KLHL3, GAB1, GHR, ABI3BP, ZNF493, RERG, RGS12, NPNT, SLC15A2, FILIP1, EPB41L4A, ADCY4, CARD8, ZNF445, PLEKHA1, ENOSF1, PCDH15, ZNF506, ITGA8, CFLAR, HERC2P9, UNC13C, FMO2,
CIRBP, LIMD1, OR2A9P, BKGD, CGNL1, PTGR3, ABCC9, GOLGA6L9, STARD8, GPC3, KCNK3, PTCH1, RFTN2, PPM1K, TNS1, ABAT, NAALAD2, DAAM2, FRY, SELENOP, GOLGA6L4, TMT1A, LRP2BP, AMY2B, NEGR1,
NKTR, CALCOCO1, PLXDC2, ZNF300P1, ITIH3, PLCE1, LRRC36, RAPGEF4, CYP4V2, MS4A2, GABRG3, SERPINA10, ABRAXAS1, FAM221A, IGSF10, GNAQ, ZNF527, FAM153B, CECR2, GAS7, FBXL20, C1QTNF7, PDZD2, ARPIN, LSAMP,
BMPR1A, NFIB, DPYSL2, DDX17, ACADSB, SLC25A27, ZNF439, DMAC2L, LARGE1, A2M, ITIH5, FHL1, SEMA6A, LDB2, GDF10, CATSPER2, ANKRD29, SPTLC3, INPP5B, KCTD12, RP11-307A17.2, ZNF26, ECM2, RASGRP3, ZSCAN30,
PAN3, ZNF264, RTKN2, CDH23, RBMS2, RHOJ, JAM2, CACNA1C, SPATA6L, TRIM22, LIFR, ATXN3, GANC, PDLIM3, CDO1, ALPK1, APLNR, SORBS1, PTH1R, MED28, ZNF814, GOLGA8J, NSUN5P1, ZNF793, SLC25A30,
CLN5, CYBRD1, HNRNPA1P54, CCDC180, FREM1, AQP4, SCART1, HTRA4, APCDD1, COL6A5, SMAD9, KAZN, WTIP, CFAP221, HACE1, CLIC5, CCDC30, SHE, KANK2, SZT2, ADGRB3, EDNRA, CFAP69, ACTN2, COL21A1,
SNX1, HECW2, RP11-111M22.2, NOSTRIN, SCIN, KDR, C4BPB, HHIP, RASL12, DACH1, SGSM1, STK33, ZNF280D, PCDH12, MROH7, ACSM2A, GRIN2B, SPARCL1, AC008565.1, APOL4, CD93, CAPS2, RPS6KA5, L1TD1, CNTN6,
RP11-9J18.1, GBP4, MKNK1, DCC, ABHD18, SEC14L6, PDE6A, QKI, EDNRB, CIITA, GUCY1A2, RGMA, ODF2L, INTU, RP11-484L7.2, IYD, ACOT11, ZNF471, SFTA3, KIAA0408, GOLGA8A, C2orf81, KANSL1L, GRAMD2A, PRELP,
INMT, SOX5, TTC7B, VSIG10, C8orf34, ZBTB37, IRAK1BP1, TBX5, FAM47E, PRDM5, ACBD7, HPSE2, LRRC57, SLCO1A2, CYB5R5, ZNF429, PBX1, CUBN, TMEM132C, SCD5, ZKSCAN3, RSPO2, REV3L, RP11-226E21.4, INO80C
